# protein targeting to vacuole

Organism: Macaca mulatta
Source: Gene Ontology annotations
Aspect: biological process
Evidence codes: IBA biological aspect of ancestor; IEA electronic annotation

The process of directing proteins towards the vacuole, usually using signals contained within the protein.

Genes annotated directly: involved in, IEA (5):
MON1B, MON1A, VPS41, VPS8, VPS54

Genes annotated directly: involved in, IBA (7):
VPS37C, VPS37A, PIK3R4, MON2, VPS37B, VPS37D, AP3D1

Further genes annotated to more specific terms (21):
- HGS (hepatocyte growth factor-regulated tyrosine kinase substrate)
- SQSTM1 (sequestosome 1)
- GNPTAB (N-acetylglucosamine-1-phosphate transferase subunits alpha and beta)
- RAB7A (RAB7A, member RAS oncogene family)
- LAMP2 (lysosomal associated membrane protein 2)
- NEDD4 (NEDD4 E3 ubiquitin protein ligase)
- CLU (clusterin)
- NBR1 (NBR1 autophagy cargo receptor)
- VPS53 (VPS53 subunit of GARP complex)
- IGF2R (insulin like growth factor 2 receptor)
- ZFYVE16 (zinc finger FYVE-type containing 16)
- GCC2 (GRIP and coiled-coil domain containing 2)
- AP4M1 (adaptor related protein complex 4 subunit mu 1)
- SMURF1 (SMAD specific E3 ubiquitin protein ligase 1)
- SORL1 (sortilin related receptor 1)
- SNX16 (sorting nexin 16)
- GGA3 (golgi associated, gamma adaptin ear containing, ARF binding protein 3)
- SCARB2 (scavenger receptor class B member 2)
- HSPA8 (heat shock protein family A (Hsp70) member 8)
- M6PR (mannose-6-phosphate receptor, cation dependent)
- LAPTM5 (lysosomal protein transmembrane 5)

Identifier: GO:0006623
Synonyms: protein vacuolar targeting; protein-vacuolar targeting; protein-vacuole targeting; vacuolar protein sorting
Parent terms: is a protein targeting; is a intracellular protein transport; is a vacuolar transport; is a protein localization to vacuole; is a establishment of protein localization to vacuole
Child terms with annotated genes: protein targeting to lysosome (19); protein targeting to vacuole involved in autophagy (6)
